dry skin
Mus musculus (genes given as human orthologs), Harmonizome dataset MPO Gene-Phenotype Associations

Skin characterized by the lack of natural or normal moisture. (Human Phenotype Ontology, HP_0000958)

Link: http://www.informatics.jax.org/searches/Phat.cgi?id=MP:0003853
Set type: phenotype
Association: gene-phenotype associations from phenotyping studies of knockout mice
Measurement: association by various assays depending on phenotype

Genes (17):
DGAT2 CYP7A1 ALOX12B ST14 TRPV3 FOXP3 PCCA PRSS8 FLG AVPR2 SCD NFKBIA MIR205 GBA1 HAP1 LBR AQP2
